# Short proximal phalanx of hallux

Organism: Homo sapiens
Source: Human Phenotype Ontology gene annotations

Underdevelopment (hypoplasia) of the proximal phalanx of big toe.

Genes with this phenotype in their diseases (4):
- ERF (ETS2 repressor factor): Chitayat syndrome (OMIM:617180, 2/2)
- FIG4 (FIG4 phosphoinositide 5-phosphatase): Yunis-Varon syndrome (ORPHA:3472, very frequent)
- IHH (Indian hedgehog signaling molecule): brachydactyly type A1 (OMIM:112500)
- VAC14 (VAC14 component of PIKFYVE complex): Yunis-Varon syndrome (ORPHA:3472, very frequent)

Identifier: HP:0010107
Synonyms: Hypoplastic proximal phalanx of the hallux; Short innermost big toe bone; Short proximal phalanges of halluces; Short proximal phalanx of halluces; Small proximal phalanx of big toe; Small proximal phalanx of hallux
Parent terms: is a Aplasia/Hypoplasia of the proximal phalanx of the hallux; is a Short phalanx of hallux
